Intrinsic apoptosis drivers, FerrDb: gene and evidence
Organism: Homo sapiens

PLAGL2: GOBP: positive regulation of intrinsic apoptotic signaling pathway [PLAGL2 promotes Intrinsic-apoptosis; go]
SIRT1: GOBP: positive regulation of intrinsic apoptotic signaling pathway [SIRT1 promotes Intrinsic-apoptosis; go]
STYXL1: GOBP: positive regulation of intrinsic apoptotic signaling pathway [STYXL1 promotes Intrinsic-apoptosis; go]
URS00004BCD9C_9606: GOBP: positive regulation of intrinsic apoptotic signaling pathway [URS00004BCD9C_9606 promotes Intrinsic-apoptosis; go]
CAV1: GOBP: positive regulation of intrinsic apoptotic signaling pathway [CAV1 promotes Intrinsic-apoptosis; go]
URS0000330617_9606: GOBP: positive regulation of intrinsic apoptotic signaling pathway [URS0000330617_9606 promotes Intrinsic-apoptosis; go]
BOK: GOBP: positive regulation of intrinsic apoptotic signaling pathway [BOK promotes Intrinsic-apoptosis; go]
SEPTIN4: GOBP: positive regulation of intrinsic apoptotic signaling pathway [SEPTIN4 promotes Intrinsic-apoptosis; go]
URS000040DCFF_9606: GOBP: positive regulation of intrinsic apoptotic signaling pathway [URS000040DCFF_9606 promotes Intrinsic-apoptosis; go]
NCK2: GOBP: positive regulation of intrinsic apoptotic signaling pathway [NCK2 promotes Intrinsic-apoptosis; go]
FBH1: GOBP: positive regulation of intrinsic apoptotic signaling pathway [FBH1 promotes Intrinsic-apoptosis; go]
RNF183: GOBP: positive regulation of intrinsic apoptotic signaling pathway [RNF183 promotes Intrinsic-apoptosis; go]
TAF6: GOBP: positive regulation of intrinsic apoptotic signaling pathway [TAF6 promotes Intrinsic-apoptosis; go]
S100A8: GOBP: positive regulation of intrinsic apoptotic signaling pathway [S100A8 promotes Intrinsic-apoptosis; go]
BCL2L11: GOBP: positive regulation of intrinsic apoptotic signaling pathway [BCL2L11 promotes Intrinsic-apoptosis; go]
BECN1: GOBP: positive regulation of intrinsic apoptotic signaling pathway [BECN1 promotes Intrinsic-apoptosis; go]
RPS7: GOBP: positive regulation of intrinsic apoptotic signaling pathway [RPS7 promotes Intrinsic-apoptosis; go]
DDIT3: GOBP: positive regulation of intrinsic apoptotic signaling pathway [DDIT3 promotes Intrinsic-apoptosis; go]
